Organism: Homo sapiens
Source: Probes & Drugs

Targets (4):
- F13A1 (coagulation factor XIII A chain): covalent; biochemical pActivity 7.18
- TGM1 (transglutaminase 1): biochemical pActivity 6.02
- TGM2 (transglutaminase 2): biochemical pActivity 6.96
- TGM3 (transglutaminase 3): covalent; biochemical pActivity 4.16

Compound: PD139579
